microRNA set: ZFP36L2
Species: Homo sapiens
Database: miEAA, miRTarBase mature

microRNAs (45):
hsa-miR-101-3p, hsa-miR-124-3p, hsa-miR-1277-5p, hsa-miR-142-3p, hsa-miR-144-3p, hsa-miR-145-3p, hsa-miR-181a-5p, hsa-miR-181b-5p, hsa-miR-181c-5p, hsa-miR-181d-5p, hsa-miR-186-5p, hsa-miR-18a-5p, hsa-miR-2355-5p, hsa-miR-27a-3p, hsa-miR-27b-3p, hsa-miR-3160-3p, hsa-miR-3174, hsa-miR-33a-3p, hsa-miR-3674, hsa-miR-375-3p, hsa-miR-421, hsa-miR-4487, hsa-miR-4691-5p, hsa-miR-4704-3p, hsa-miR-4717-3p,
hsa-miR-4778-5p, hsa-miR-4781-5p, hsa-miR-516a-3p, hsa-miR-516b-3p, hsa-miR-558, hsa-miR-5589-3p, hsa-miR-582-5p, hsa-miR-6073, hsa-miR-6504-3p, hsa-miR-656-3p, hsa-miR-671-5p, hsa-miR-6749-3p, hsa-miR-6752-3p, hsa-miR-6756-3p, hsa-miR-6792-3p, hsa-miR-6793-3p, hsa-miR-7113-3p, hsa-miR-7162-5p, hsa-miR-921, hsa-miR-942-3p
